Organism: Bos taurus
Source: Gene Ontology annotations
Aspect: molecular function
Evidence codes: IBA biological aspect of ancestor; IEA electronic annotation

Genes annotated directly (1):
- ACOD1: enables, IEA; IBA

GO term: aconitate decarboxylase activity
Catalysis of the reaction: cis-aconitate + H+ = CO2 + itaconate.
Identifier: GO:0047613
Parent terms: is a carboxy-lyase activity
